Memory B cell, Peritoneal fluid
Homo sapiens, CellMarker 2.0

Cell Ontology: CL:0000787
Papers: Mass cytometry analysis reveals a distinct immune environment in peritoneal fluid in endometriosis: a characterisation study. BMC medicine 2020 (PMID 31907005)
Tissue: Peritoneal fluid
Condition: normal

Marker genes (1):
- CD27 (CD27 molecule): experiment (PMID 31907005)
